Organism: Rattus norvegicus
Source: Rat Genome Database disease ontology annotations
Evidence codes: ISO sequence orthology

Genes annotated directly (1):
- Tnnc1 (troponin C1, slow skeletal and cardiac type): ISO from CTD; ISO from OMIM; ISO from ClinVar PMID:16199547

Disease: dilated cardiomyopathy 1Z
A dilated cardiomyopathy that has material basis in mutation in the TNNC1 gene on chromosome 3p.
Identifier: DOID:0110434
Synonyms: CMD1Z
Parent terms: is a monogenic disease; is a dilated cardiomyopathy
